Organism: Homo sapiens
Source: ChEA3 tissue library, upper GI
Content: genes co-expressed with the factor in samples of this tissue

Co-expressed genes (300):
PPIAP13, RP11-466F5.9, RP11-290L7.3, Z83313.1, RPL30P3, AC011742.5, RPL17P3, USP9YP12, RP11-45P15.2, SNRPD2P1, RPS3AP23, RP11-508N12.3, CTC-209L16.1, LL0XNC01-116E7.5, RPL14P3, RP11-3K24.1, AC005019.2, C18orf63, NT5C3AP1, USP9YP30, RP11-468H14.1, EEF1A1P17, RPSAP10, SHOX2, EEF1B2P4,
RP11-122G18.7, TMPRSS15, PCDHB15, RP11-175P13.3, RP11-1267H10.2, RPL31P28, RPL7AP33, CTAGE7P, B3GALNT1P1, AC005363.9, RP11-6K23.1, RP11-330L19.2, RGS20, GNB3, RPL21P136, RP13-585F24.1, HS1BP3, ACTR3BP2, GS1-184P14.2, ZNF229, RP11-550F7.1, CATSPER3, CCT4P2, KAT8, FAM218A,
GLP2R, LRRC39, COL9A1, PEDS1-UBE2V1, RP11-301G23.1, RPSAP49, GNA14, RP11-407P2.1, EEF1A1P8, CTD-2290C23.2, RP11-705C15.2, MZB1, RPL26P35, CTA-351J1.1, SLITRK3, DAGLB, LCMT1, RP11-313E4.1, CTD-2666L21.2, MED12, RP11-5P22.1, AKR1B1, LRRC55, ZNRF3, POC1B-GALNT4,
NFIL3, RP11-476B13.2, PWP2, HYDIN2, LRCH1, ZNF317, ART3, USB1, CDPF1, ZNF787, RP11-591L14.1, XTBD1, RP3-334F4.2, SYNPO, RP11-597G23.1, TSPYL4, TMEM248, RPS26P54, RP11-631M6.2, ZNF668, ABHD8, TNFSF13, CYBC1, RP11-763B22.11, RHOBTB1,
RPL17P1, PMM1, MKNK1, RPL31P1, REEP3, TAP2, SMS, APBA2, CTD-3193K9.1, ST13P10, NAP1L1P3, INTS5, CALN1, RP11-84O12.2, AP000866.1, MCHR2, SKAP1, RP11-355O1.7, PRDX3P2, RP11-22C11.1, DAOA, RPSAP9, SLC20A2, NR0B2, IRF2,
ZNF34, GALNT18, MZT2A, RPL21P134, NFYAP1, DRD2, RP11-21M7.2, CACNB1, GCSAM, CMTR1, ACBD4, AC016691.2, DNAH1, C1orf198, GPR153, ATG2A, NKAIN2, RPL21P18, PDCL3P4, LOXL2, POU6F2, RP11-175P19.2, SLC47A2, MAGEF1, RP11-267J23.1,
SLC16A6P1, PHKA2, ANKRD20A4P, SLC2A12, PLCD4, NDOR1, HOXA7, SLC31A1, AC006445.7, TMEM174, RP11-330L19.1, ADGB, NPM1P52, CIB4, RP11-481N16.1, GPR18, TRPV1, AC026348.1, TMEM190, HSPE1P25, TMEM267, TMEM151B, RSPH10B, VPS26B, DOK7,
BEST4, RP11-697H10.1, KATNBL1P6, FUT2BP, ADARB1, LRRIQ1, CH17-64J14.4, ZNF859P, NR3C2, CLDN9, AC105052.1, DNAAF1, NEK5, RP11-175B9.2, MBD1, DNAH7, CCDC17, CD164L2, ZBBX, NOL11, TRIB1, SUFU, HYDIN, SETD7, RPL5P25,
PRSS30P, SOCS5, TEX11, RP11-480N24.4, UBE2QL1, TMEM132A, ST13P20, RPL19P18, POU4F1, IGF2BP3, ZNF574, DNAI1, VPS18, ATP13A1, CFAP47, AKAP8, PEX19, APEX2, EPB41L4B, CLEC18A, PDE1C, THAP12, ZNF473, CFAP91, CCNB1IP1,
MOSPD1, TTC23L, ARMC3, SLC27A2, TMCC3, ASXL2, H2BC20P, RFXANK, RP11-380G5.3, LHFPL2, RP11-7D5.2, TRIL, COLGALT1, AGFG1, GABRB3, AADAC, DNAH10, IMPACT, NOP56P1, USP43, RPL18P11, LRRC71, BTBD3, GPBP1, TRPC4AP,
RP1, CST6, CES1, SPAG4, MAT1A, EFHC1, DYNC2H1, PDGFD, RP11-340E6.1, SPATA7, GARIN2, METTL2B, HNF1B, DLEU1, CFAP44, SOCS3, ENTPD6, SH2D1B, SELPLG, PTRH1, WDR41, SIMC1, RBM4B, MYDGF, NAPB,
RP11-144L1.8, PHF2, NTF3, TUFM, LDLRAD1, PITPNM2, DIO1, MED13, STYXL2, P4HTM, RUFY1, RP11-229A12.2, RP11-569D9.5, DTHD1, POFUT2, WDR89, SLC22A17, CLCN3, RNF40, RP11-697N18.1, SEPTIN10, RPL21P110, MOK, ODR4, ITIH4

Transcription factor: ZNF469 (zinc finger protein 469)
